# Stc1

Organism: Mus musculus
Source: miEAA, NPInter mature

microRNAs (12):
mmu-miR-1971, mmu-miR-351-5p, mmu-miR-382-3p, mmu-miR-29b-1-5p, mmu-miR-133a-3p, mmu-miR-1968-5p, mmu-miR-137-3p, mmu-miR-669n, mmu-miR-3474, mmu-miR-1981-5p, mmu-miR-374b-3p, mmu-miR-133b-3p
